# cdk1

Organism: Homo sapiens
Source: Harmonizome dataset Phosphosite Textmining Biological Term Annotations
Set type: biological term
Association: protein-biological term associations by occurrence of biological term in abstracts of publications describing phosphosite on protein
Measurement: association by text-mining

cyclin-dependent kinase 1. The protein encoded by this gene is a member of the Ser/Thr protein kinase family. This protein is a catalytic subunit of the highly conserved protein kinase complex known as M-phase promoting factor (MPF), which is essential for G1/S and G2/M phase transitions of eukaryotic cell cycle. Mitotic cyclins stably associate with this protein and function as regulatory subunits. The kinase activity of this protein is controlled by cyclin accumulation and destruction through the cell cycle. The phosphorylation and dephosphorylation of this protein also play important regulatory roles in cell cycle control. Alternatively spliced transcript variants encoding different isoforms have been found for this gene. [provided by RefSeq, Mar 2009] (NCBI Entrez Gene Database, 983)

Genes (117):
- CDC25B (cell division cycle 25B)
- MCM2 (minichromosome maintenance complex component 2)
- CHEK2 (checkpoint kinase 2)
- RTN4 (reticulon 4)
- SREBF1 (sterol regulatory element binding transcription factor 1)
- ING1 (inhibitor of growth family member 1)
- BCL2L11 (BCL2 like 11)
- CDK3 (cyclin dependent kinase 3)
- CDK2 (cyclin dependent kinase 2)
- XPO1 (exportin 1)
- SOD2 (superoxide dismutase 2)
- DCLRE1C (DNA cross-link repair 1C)
- WEE1 (WEE1 G2 checkpoint kinase)
- PTPN1 (protein tyrosine phosphatase non-receptor type 1)
- UIMC1 (ubiquitin interaction motif containing 1)
- ELAVL1 (ELAV like RNA binding protein 1)
- BCL2 (BCL2 apoptosis regulator)
- WEE2 (WEE2 oocyte meiosis inhibiting kinase)
- RPTOR (regulatory associated protein of MTOR complex 1)
- DCK (deoxycytidine kinase)
- CUEDC2 (CUE domain containing 2)
- ECT2 (epithelial cell transforming 2)
- H2AX (H2A.X variant histone)
- DNMT1 (DNA methyltransferase 1)
- CREM (cAMP responsive element modulator)
- AURKA (aurora kinase A)
- POLR2A (RNA polymerase II subunit A)
- NUSAP1 (nucleolar and spindle associated protein 1)
- FLNA (filamin A)
- CDK6 (cyclin dependent kinase 6)
- MCM3 (minichromosome maintenance complex component 3)
- USP1 (ubiquitin specific peptidase 1)
- MAPK14 (mitogen-activated protein kinase 14)
- PSRC1 (proline and serine rich coiled-coil 1)
- CASP8 (caspase 8)
- MAPK6 (mitogen-activated protein kinase 6)
- RUNX1 (RUNX family transcription factor 1)
- KIF11 (kinesin family member 11)
- DNM1L (dynamin 1L)
- PPP1CA (protein phosphatase 1 catalytic subunit alpha)
- INCENP (inner centromere protein)
- STT3A (STT3 oligosaccharyltransferase complex catalytic subunit A)
- NPM1 (nucleophosmin 1)
- CDK1 (cyclin dependent kinase 1)
- CDKN1A (cyclin dependent kinase inhibitor 1A)
- SQSTM1 (sequestosome 1)
- KIF2C (kinesin family member 2C)
- NONO (non-POU domain containing octamer binding)
- RPS6KB1 (ribosomal protein S6 kinase B1)
- MYOD1 (myogenic differentiation 1)
- CDC25A (cell division cycle 25A)
- BUB1 (BUB1 mitotic checkpoint serine/threonine kinase)
- SRC (SRC proto-oncogene, non-receptor tyrosine kinase)
- PRC1 (protein regulator of cytokinesis 1)
- CDCA5 (cell division cycle associated 5)
- MAP2K1 (mitogen-activated protein kinase kinase 1)
- H3C1 (H3 clustered histone 1)
- CDCA8 (cell division cycle associated 8)
- GORASP1 (golgi reassembly stacking protein 1)
- ESPL1 (extra spindle pole bodies like 1, separase)
- RAD50 (RAD50 double strand break repair protein)
- DCTN6 (dynactin subunit 6)
- NCOA3 (nuclear receptor coactivator 3)
- KAT7 (lysine acetyltransferase 7)
- CDC27 (cell division cycle 27)
- ANAPC1 (anaphase promoting complex subunit 1)
- EZH2 (enhancer of zeste 2 polycomb repressive complex 2 subunit)
- SLBP (stem-loop histone mRNA binding protein)
- TACC3 (transforming acidic coiled-coil containing protein 3)
- NIFK (nucleolar protein interacting with the FHA domain of MKI67)
- TUBB (tubulin beta class I)
- AKT1 (AKT serine/threonine kinase 1)
- GDPD5 (glycerophosphodiester phosphodiesterase domain containing 5)
- KIF23 (kinesin family member 23)
- TOP1 (DNA topoisomerase I)
- CC2D1A (coiled-coil and C2 domain containing 1A)
- FOXO1 (forkhead box O1)
- AR (androgen receptor)
- NUCLEOLIN (nucleolin multifunctional protein)
- PPP1R1A (protein phosphatase 1 regulatory inhibitor subunit 1A)
- NUMA1 (nuclear mitotic apparatus protein 1)
- NDEL1 (nudE neurodevelopment protein 1 like 1)
- TERF1 (telomeric repeat binding factor 1)
- SMAD3 (SMAD family member 3)
- WWC1 (WW and C2 domain containing 1)
- NEDD1 (NEDD1 gamma-tubulin ring complex targeting factor)
- CDK4 (cyclin dependent kinase 4)
- DLG1 (discs large MAGUK scaffold protein 1)
- CDC25C (cell division cycle 25C)
- NUP98 (nucleoporin 98 and 96 precursor)
- NBN (nibrin)
- FOXM1 (forkhead box M1)
- NCAPD3 (non-SMC condensin II complex subunit D3)
- RPS6 (ribosomal protein S6)
- CLASP2 (cytoplasmic linker associated protein 2)
- BRCA1 (BRCA1 DNA repair associated)
- BUB1B (BUB1 mitotic checkpoint serine/threonine kinase B)
- GOLGA2 (golgin A2)
- NEK9 (NIMA related kinase 9)
- SAMHD1 (SAM and HD domain containing deoxynucleoside triphosphate triphosphohydrolase 1)
- ERCC6L (ERCC excision repair 6 like DNA helicase)
- CDC6 (cell division cycle 6)
- UBE2I (ubiquitin conjugating enzyme E2 I)
- TP53 (tumor protein p53)
- SP1 (Sp1 transcription factor)
- CHEK1 (checkpoint kinase 1)
- VIM (vimentin)
- ATM (ATM serine/threonine kinase)
- CUX1 (cut like homeobox 1)
- MTOR (mechanistic target of rapamycin kinase)
- MPLKIP (M-phase specific PLK1 interacting protein)
- TUBGCP6 (tubulin gamma complex component 6)
- RB1 (RB transcriptional corepressor 1)
- BCLAF1 (BCL2 associated transcription factor 1)
- PIK3C3 (phosphatidylinositol 3-kinase catalytic subunit type 3)
- PITPNM1 (phosphatidylinositol transfer protein membrane associated 1)
- RPS3 (ribosomal protein S3)
